gonial bone hypoplasia
Mus musculus, Mouse Genome Informatics, Mammalian Phenotype annotations of single-gene genotypes

decrease in the number of normal cells in normal arrangement in the gonial bone, typically resulting in decreased size

Identifier: MP:0008382
Synonyms: hypoplastic gonium
Parent terms: is a middle ear ossicle hypoplasia; is a small gonial bone

Genes whose perturbation gives this phenotype (5):
- Gas1 (growth arrest specific 1): Gas1<tm1Fan>/Gas1<tm1Fan> PMID:17525797
- Nkx3-2 (NK3 homeobox 2): Nkx3-2<tm1Bobh>/Nkx3-2<+> PMID:14973294
- Tshz1 (teashirt zinc finger family member 1): Tshz1<tm1Core>/Tshz1<tm1Core> PMID:17586487
- Foxc2 (forkhead box C2): Foxc2<tm1Miu>/Foxc2<tm1Miu> PMID:9409679
- Tbx1 (T-box 1): Tbx1<tm1.1Dsr>/Tbx1<tm1.1Dsr> PMID:25209980
